Organism: Homo sapiens
Source: Rat Genome Database disease ontology annotations
Evidence codes: IAGP association of genotype and phenotype

Genes annotated directly (1):
- AHR (aryl hydrocarbon receptor): IAGP from ClinVar; IAGP from OMIM; IAGP from ClinVar PMID:25741868

Disease: Foveal Hypoplasia 3
This disease is an autosomal recessive disorder characterized by reduced vision and absent foveal light reflex on funduscopy; absence of the foveal pit is confirmed on optical coherence tomography. Infantile nystagmus is present in most patients.
Identifier: DOID:9008677
Synonyms: FVH3; INFANTILE NYSTAGMUS WITH FOVEAL HYPOPLASIA
Parent terms: is a Foveal Hypoplasia
